Organism: Escherichia coli K-12 MG1655
Source: iModulonDB, dataset precise1k
Method: independent component analysis of an RNA expression compendium
Expression variance explained: 0.14%

Member genes:
- hyi (b0508): hydroxypyruvate isomerase [Carbohydrate transport and metabolism]
- rlmA (b1822): 23S rRNA m(1)G745 methyltransferase [Translation, ribosomal structure and biogenesis]
- cspC (b1823): stress protein, member of the CspA family [Transcription]
- yobF (b1824): DUF2527 domain-containing protein YobF [Function unknown]
- yebO (b1825): uncharacterized protein YebO [Function unknown]
- mgrB (b1826): PhoQ kinase inhibitor [Function unknown]
- kdgR (b1827): DNA-binding transcriptional repressor KdgR [Transcription]
- htpX (b1829): zinc dependent endoprotease [Post-translational modification, protein turnover,and chaperones]
- prc (b1830): tail-specific protease [Cell wall/membrane/envelope biogenesis]
- proQ (b1831): RNA chaperone ProQ [Signal transduction mechanisms]
- msrC (b1832): free methionine-(R)-sulfoxide reductase [Signal transduction mechanisms]
- yebS (b1833): intermembrane transport protein YebS [Function unknown]
- yebT (b1834): intermembrane transport protein YebT [Secondary metabolites biosynthesis, transport, and catabolism]
- rsmF (b1835): 16S rRNA m(5)C1407 methyltransferase [Translation, ribosomal structure and biogenesis]
- yebV (b1836): protein YebV [Function unknown]
- yebW (b1837): protein YebW [Function unknown]
- pphA (b1838): phosphoprotein phosphatase 1 [Signal transduction mechanisms]
- yebY (b1839): DUF2511 domain-containing protein YebY [Function unknown]
- yebZ (b1840): putative inner membrane protein [Inorganic ion transport and metabolism]
- yobA (b1841): CopC domain-containing protein [Function unknown]
- holE (b1842): DNA polymerase III subunit theta [Replication, recombination and repair]
- yobB (b1843): putative carbon-nitrogen hydrolase family protein YobB [Function unknown]
- exoX (b1844): exonuclease X [Replication, recombination and repair]
- ptrB (b1845): oligopeptidase B [Amino acid transport and metabolism]
- yebE (b1846): conserved inner membrane protein YebE [Function unknown]
- yebF (b1847): secreted protein YebF [Function unknown]
- yebG (b1848): DNA damage-inducible protein YebG [Function unknown]
- purT (b1849): phosphoribosylglycinamide formyltransferase 2 [Nucleotide transport and metabolism]
- eda (b1850): KHG/KDPG aldolase [Carbohydrate transport and metabolism]
- edd (b1851): phosphogluconate dehydratase [Amino acid transport and metabolism]
- zwf (b1852): NADP(+)-dependent glucose-6-phosphate dehydrogenase [Nucleotide transport and metabolism]
- yebK (b1853): DNA-binding transcriptional repressor YebK [Transcription]
- pykA (b1854): pyruvate kinase II [Nucleotide transport and metabolism]
- lpxM (b1855): myristoyl-acyl carrier protein-dependent acyltransferase [Cell wall/membrane/envelope biogenesis]
- mepM (b1856): peptidoglycan DD-endopeptidase MepM [Cell wall/membrane/envelope biogenesis]
- kduD (b2842): putative 2-keto-3-deoxy-D-gluconate dehydrogenase [Lipid transport and metabolism]
- kduI (b2843): 5-dehydro-4-deoxy-D-glucuronate isomerase [Carbohydrate transport and metabolism]
- gpr (b3001): L-glyceraldehyde 3-phosphate reductase [Energy production and conversion]
- kdgK (b3526): 2-dehydro-3-deoxygluconokinase [Carbohydrate transport and metabolism]
- kdgT (b3909): 2-dehydro-3-deoxy-D-gluconate:H(+) symporter [Intracellular trafficking, secretion, and vesicular transport]
- yiiM (b3910): 2-amino-6-N-hydroxylaminopurine resistance protein [Function unknown]
- tabA (b4252): DUF386 domain-containing toxin-antitoxin biofilm protein TabA [Carbohydrate transport and metabolism]
- yobH (b4536): protein YobH [Function unknown]

iModulon: PAL 26 Del iModulon
Function: Unknown
Category: Uncharacterized
